# RNA polymerase I, RNA polymerase III, and mitochondrial transcription

Organism: Homo sapiens
Source: Enrichr library BioPlanet 2019
Set type: genes taking part in a curated pathway
Resource: https://tripod.nih.gov/bioplanet/

Genes (95):
POU2F1 GTF3C5 H2BC15 H3C1 NFIA SNAPC4 POLR3B GTF3C4 POLR3H MAPK3 POLR1A POLR2H TFB2M POLR1B POLR3F BRF2 POLR3GL H2BC3 TAF1A POLR2L H2BC26 H2AC6 ERCC3 TBP ZNF143
H3-3A CAVIN1 H2BC5 GTF3C3 H2AZ1 H2AC4 CDK7 H2AB1 EHMT2 POLRMT BDP1 H2AC7 POLR2K SNAPC2 TTF1 SNAPC3 ERCC2 POLR1C BRF1 NFIC TAF1C ERCC6 GTF2H3 H2BC17 SNAPC1
LZTS1 GTF3C1 GTF2H1 POLR3C H2AC18 H2BC12 H2BC13 GTF3C2 GTF3A POLR3D POLR2E SSB POLR3K H2AX H2AC20 UBTF CCNH GTF2H4 POLR3A MBD2 TFAM TAF1B H2BC9 MNAT1 POLR1D
NFIB MTERF1 POLR3G H2BC4 SNAPC5 H2AC14 CBX3 H3C15 NFIX KAT2B H4C1 RRN3 H2BC21 H2BC14 H2BC11 H2BC1 POLR3E GTF2H2 H2BC12L POLR2F
